Organism: Caenorhabditis elegans
Source: WormEnrichr library Coexpression Predicted GO Biological Process 2018
Set type: genes predicted for the term from their co-expression with genes already linked to it

Genes (200):
aat-5, abts-3, acr-12, acr-19, acr-2, acy-1, acy-2, aex-3, aex-6, amt-3, avr-14, bug-1, cab-1, cal-4, camt-1, cat-1, cca-1, ccb-1, cccp-1, cdk-14, cdka-1, ceh-18, cha-1, che-12, cho-1,
ckk-1, ckr-2, clip-1, cmk-1, cpna-4, cpna-5, cwp-5, daf-37, daf-5, daf-7, deg-3, dgk-1, dkf-2, dlk-1, dop-1, dop-2, dop-3, dop-5, dyc-1, dyn-1, eat-4, egl-10, egl-19, egl-2, egl-21,
egl-23, egl-36, egl-47, egl-8, F10E7.9, F21D12.3, F54C9.7, flp-1, flp-12, flp-18, flp-7, flp-9, frm-3, gar-1, gar-2, gbb-1, gbb-2, gcy-15, glc-3, glr-1, glr-5, gnrr-4, gpa-2, gpa-3, gpa-7,
gpcp-1, hda-4, hif-1, ida-1, irk-1, jnk-1, jph-1, K09E9.4, kcc-2, kcnl-2, kin-1, kin-2, kin-29, klu-1, klu-2, kvs-1, lgc-38, lgc-39, lgc-4, lgc-41, lgc-46, lgc-50, lgc-56, lgc-57, lgc-58,
lin-14, lin-2, lite-1, lron-14, M03C11.1, madd-4, marc-5, mec-1, mec-18, mec-4, mec-7, mec-9, mef-2, mgl-2, mgl-3, mod-1, nac-3, nca-2, ncx-4, nhr-6, nlg-1, nlp-1, nlp-14, npr-16, npr-18,
npr-27, npr-28, npr-3, olrn-1, pde-1, pde-3, pde-4, pdfr-1, plc-1, ptl-1, qui-1, rab-3, rab-37, rbf-1, rga-6, rimb-1, sad-1, saeg-1, sbt-1, scd-2, sem-4, ser-2, slo-1, slo-2, snet-1,
sng-1, snn-1, snt-1, snt-3, snt-4, snt-5, snt-7, sol-1, sta-1, sulp-1, syd-1, tag-180, tax-6, tbc-16, tbc-18, tbc-8, tmc-1, tom-1, tpa-1, trk-1, trp-1, trp-2, twk-17, twk-43, tyra-3,
ubc-17, unc-10, unc-103, unc-104, unc-13, unc-14, unc-17, unc-18, unc-2, unc-25, unc-31, unc-36, unc-41, unc-43, unc-47, unc-49, unc-53, unc-58, unc-64, unc-7, unc-73, unc-77, unc-79, unc-80, unc-9

Gene set: adenylate cyclase-activating G-protein coupled receptor signaling pathway (GO:0007189)
